ELK4 (ETS transcription factor ELK4)
Homo sapiens, ChEA3 tissue library, prostate

Content: genes co-expressed with the factor in samples of this tissue

Co-expressed genes (300):
MDM4 GK5 POU5F2 NOTCH2NLA ESRRG NHLRC2 SHPRH N4BP2L2 ZBTB37 KIAA0825 UBN2 UTRN PHC3 LRRN3 NKTR MBD5 TVP23C ZNF493 HOOK3 PFN1P2 ZNF814 ARID1B PAPPA TIGD1 BBIP1
ZNF587B AKAP19 ZNF587 LPP AC092881.1 KANSL1L RP11-226E21.4 ZBTB20 ABCA5 ARL17B MPV17L SLC60A1 SMG1 EFCAB13 TXLNGY ASH1L FARP1 INO80D ZNF233 B4GALNT2 LRP2BP DPY19L3 INTS6 PBOV1 MYSM1
ZNF621 ABI2 PLA2R1 MRTFB CD302 ERVW-1 LHFPL5 HLA-DQA1 TAS2R30 PLEKHA5 FAM13C PBX1 TET2 AGO3 TAB3 CFLAR INSYN2A LRRTM2 ALG13 DDX17 ZNF280D CCDC125 SMAD4 LRRC37A3 GCC2
NBPF9 CATSPER2 ABCC4 MKLN1 ZNF37BP SMAD2 GOLGB1 BMS1P1 FBXL20 ACSM2A RC3H1 ZNF33A NPIPB4 ZNF37A PIKFYVE MON2 MYO9A BLTP1 WDR27 NOPCHAP1 AC074141.3 B3GALT2 REV3L CFL1P1 CSPG4P12
UNC5C RP11-188C12.2 ZNF708 PARP8 GPR22 ZNF652 GOLGA2P5 SPATA6L ZNF841 SPDYE16 ZFP14 RORA ZKSCAN1 MPDZ ATXN3 RP11-124L9.2 SLC35A3 SMG1P1 NXNL2 MTMR10 ZNF577 ZNF333 RP11-225N10.3 LONRF2 RP11-274B21.1
USF3 USP34 ARHGEF38 CARINH ZNF33B OGT DIP2C-AS1 MACF1 TNRC6B AC073333.1 DDHD1 FAM241A NFIB RP11-453N18.1 AC024560.3 CFAP44 LRCH3 UNC80 ASPA CLHC1 EFHC1 SMG1P3 ZNF586 CLASP2 ZNF667
ZNF562 RAB3IP ZMAT1 TEX9 BRAF GRK3 PSMG4 RAB3B ZNF224 ICA1L AKR1B15 NSUN7 AL136097.1 FAM221A FMO5 FAM47E ZNF26 ATM RP11-646I6.3 AAK1 RP11-504P24.3 PCCA DNAJC10 TARBP1 CEP43
RALGAPA1 MPPED2 DYNAP ZNF334 ZNF528 NPHP3 PARP11 RGPD5 PPP1R12B AFF1 CCSER1 CC2D2A THADA ANKAR SLFN12L PARD3B ABCA6 MFSD1P1 ZNF417 REL GPATCH2L ZNF552 VPS13C PIAS2 CFAP70
AP000769.1 CTD-2554C21.2 RP11-1023L17.1 ZDHHC21 RBM47 AMN1 FAM9C CPLANE1 RP11-437B10.1 PSMD10P1 RPAP2 ATAD2B ODF2L RP11-9J18.1 WDR93 GPR18 ANKRD36 KLF8 FRA10AC1 FGF13 KATNAL2 FRMD4A DMXL1 SPATA31G1 HSPD1P11
SYT2 BAZ2B TPH2 NPAP1 NEDD4 PGBD2 SPDYA ZNF891 ADH4 TTC3 RABGAP1L AC009060.1 ZNF506 GOLGA8N SLC22A5 VPS13D PDLIM5 CARF FSIP2 EXOSC6 CA5B ZNF507 ATXN2 TSHZ2 RP11-455G16.1
EPC1 EFCAB6 RGPD6 CACNB2 SBF2 SLF2 RFX3 CNTNAP2 POC1B DPY19L2P1 SFT2D2 ADAM32 TET1 RP11-568K15.1 ATF7IP ANKLE1 ENOSF1 MED28 FAM186A RIC3 ZNF662 ZNF235 ARHGAP12 DNAH7 TMC2
ZNF559-ZNF177 SLC25A16 ZNF445 TUT4 PXYLP1 CLN5 ZNF875 ECHDC2 KMT2C ZSCAN30 TCAF2 ZNF264 OMG ANKRD44 LCN15 PATJ ACOT11 ABCA9 ZNF571 LATS1 IGFL4 TBCK ZNF431 AL023806.1 CHD9
